Organism: Homo sapiens
Source: ChEA3 tissue library, skin
Content: genes co-expressed with the factor in samples of this tissue

Co-expressed genes (300):
NR4A2, ZFP36, HAS1, CSRNP1, DUSP2, FOSB, NRARP, GPR42, JUNB, PIM3, CH507-42P11.8, SLC25A25, NR4A3, KDM6B, ZC3H12A, BTG2, SOCS3, RASD1, TRBV3-2, C11orf96, GPT, FFAR3, JUND, RHOB, DUSP1,
ATF3, PNPLA5, EGR2, STX11, AC138647.1, ZNF331, IL13, KRTAP12-3, DUSP8, PAX1, PER1, CRACR2B, PLA2G2A, IER2, LYPD3, USP17L1, LDHD, CRY2, NKD2, FOS, TAMALIN, ACKR1, ARC, KLF2, LRG1,
TRIB1, PSORS1C2, EDN2, CIDEA, KRTAP4-7, WNT3A, HSPA1B, JUN, HSPA1A, AC087651.1, PI16, IL34, KRTAP9-11P, RALGDS, ADAMTS4, KRTAP5-1, THBD, PFKFB3, KRTAP10-7, LCN6, KLF4, GPD1, SLC22A31, KRTAP10-3, PTGDS,
TMEM91, KRTAP10-2, PSAPL1, BCL3, RHOV, FADS2, CD207, CH25H, KRTAP10-1, KRTAP12-1, NDEL1, DNASE1L2, KRTAP3-1, CERS4, CEBPA, KRTAP26-1, GGT2P, MEDAG, ITPRIP, KRTAP5-10, SPI1, KRT2, KCNJ18, EFNA3, CYP4F22,
NRG2, KRTAP9-9, DNAJB1, KRT79, ITPKC, IGHE, PLIN4, TPSB2, PPP1R1B, HLA-DQB2, KRTAP8-1, KRTAP10-11, KRTAP10-4, ARID5A, MAP3K8, EGR3, FZD10, WNK2, TMEM238L, ZNF750, MIDN, THEM5, IGHEP1, ABC9-43961700F1.1, KRTAP3-2,
CALML3, KRTAP9-3, MYC, DLL1, ETS2, GAL, MNT, DEGS2, KRT10, CLSTN3, HAS3, GGT6, GPR183, KRTAP5-8, RASAL1, KRTAP12-4, CRAT, KRTAP1-4, PLIN5, HDC, ATP6V1B1, TMEM88, SNX33P1, NFATC1, KRTAP4-2,
PIM1, MAFK, IRX6, PLVAP, RP11-96K14.1, BHLHE40, KRTAP12-2, KRTAP10-9, HS3ST6, REEP6, KRTAP9-4, TRBV6-1, HCAR2, NFKBIA, TPPP3, ACER1, MYH14, KRTAP10-10, VSIG8, EGR1, PLA2G2E, STK40, KRTAP4-6, KRTAP2-1, CHI3L1,
CDC42EP4, OVOL1, TNFAIP3, KRTAP7-1, LSP1, FBP1, KCNK7, TPPP, TPSD1, TRBV10-2, KRTAP1-1, CYP4F8, COXFA4L2, TRBV7-8, KRTAP1-3, DGAT2, IGHV1OR16-3, KRTAP4-9, TPSAB1, RP11-548K12.8, TICAM1, RP11-432I13.5, DBX2, KRTAP3-3, ALOX15B,
MYO15B, KRTAP10-12, BICDL1, IGKV2-4, MEF2D, FOSL1, KRTAP9-7, PTGER4, IFFO2, SMOC2, IL17RC, CRIP1, RP11-98L5.5, AOC3, ALDH3B2, FA2H, MNMIP1, NFIL3, CYP4F23P, TOM1, TRIM29, MFSD2A, MUCL1, KRTAP5-2, SEMA3G,
BARX2, CHRM4, KRTAP9-2, SCGB1D2, NR1D1, ELOVL3, CHRM1, KRTAP4-3, IGHV3-75, KRTAP5-4, IGKV1D-12, TMEM63C, PNPLA7, KLK1, DTX1, KRTAP4-5, EGR4, EPHB6, GRAMD4, RP11-706C16.13, CIMAP1B, RPL7AP64, SUSD2, CFD, SIK1,
EFS, RORC, RP11-407P15.2, TSNARE1, FOLR2, TRBV11-1, RDH12, ADORA2BP1, SPSB1, ZFP36L1, PADI1, HDAC5, RP11-347H15.1, PNPLA2, SACK1G, FASN, CD8B2, CDC42BPG, METRNL, PLIN1, TRARG1, CRIP2, PNRC1, CST6, CEBPD,
TRBV6-2, CIDEC, AACS, BSPRY, APOD, USH1G, PPP1R1A, ACADVL, CD14, RNF122, KCNJ12, TMEM132C, KRT72, ASGR2, FAM107A, SEMA4A, SCGB2A2, SPATA2L, TSPYL2, CASZ1, ASTL, ACSBG1, BAIAP2, IGKV1OR22-5, CH17-212P11.5

Transcription factor: NR4A1 (nuclear receptor subfamily 4 group A member 1)
